# congenital heart disease

Organism: Homo sapiens
Source: GenCC gene-disease validity submissions

Genes (61):
- ACVR1 (activin A receptor type 1): limited (autosomal dominant, ClinGen) PMID:15226263 PMID:16140292
- ADAM17 (ADAM metallopeptidase domain 17): limited (autosomal dominant, ClinGen) PMID:9812885 PMID:27058611
- ADAMTS19 (ADAM metallopeptidase with thrombospondin type 1 motif 19): limited (autosomal recessive, ClinGen) PMID:31844321 PMID:32323311
- ANKRD1 (ankyrin repeat domain 1): limited (autosomal dominant, ClinGen) PMID:18956313 PMID:30659708
- BCL9 (BCL9 transcription coactivator): limited (autosomal dominant, ClinGen) PMID:32368696 PMID:33084842
- BMP10 (bone morphogenetic protein 10): limited (autosomal dominant, ClinGen) PMID:23715323 PMID:26056270
- BMPR2 (bone morphogenetic protein receptor type 2): limited (autosomal dominant, ClinGen) PMID:12441304 PMID:19409885
- CASZ1 (castor zinc finger 1): limited (autosomal dominant, ClinGen) PMID:25190801 PMID:27693370
- CHRD (chordin): limited (autosomal recessive, ClinGen) PMID:15254540 PMID:27058611
- CITED2 (Cbp/p300 interacting transactivator with ED-rich tail 2): moderate (autosomal dominant, ClinGen) PMID:11044621 PMID:11694877
- CRELD1 (CRELD disulfide isomerase 1): limited (autosomal dominant, ClinGen) PMID:12632326 PMID:15857420
- CRIPTO (cripto, EGF-CFC family member): limited (autosomal dominant, ClinGen) PMID:7916676 PMID:19853938
- EFNB2 (ephrin B2): limited (autosomal dominant, ClinGen) PMID:9630219 PMID:11880349
- ETS1 (ETS proto-oncogene 1, transcription factor): moderate (autosomal dominant, ClinGen) PMID:12915311 PMID:19942620
- ETV2 (ETS variant transcription factor 2): limited (autosomal recessive, PanelApp Australia) PMID:33359164
- FBLN2 (fibulin 2): limited (autosomal dominant, ClinGen) PMID:7851641 PMID:11507771
- FGF8 (fibroblast growth factor 8): moderate (autosomal dominant, ClinGen) PMID:7768185 PMID:9462741; moderate (autosomal dominant, PanelApp Australia) PMID:7768185 PMID:9462741
- FOXH1 (forkhead box H1): moderate (autosomal dominant, PanelApp Australia) PMID:12094232 PMID:16304598; limited (autosomal dominant, ClinGen) PMID:15363409 PMID:18538293
- GJA1 (gap junction protein alpha 1): limited (unknown, ClinGen) PMID:12064615 PMID:12881038
- HAND1 (heart and neural crest derivatives expressed 1): moderate (autosomal dominant, ClinGen) PMID:7649392 PMID:8533092; moderate (autosomal dominant, PanelApp Australia) PMID:26581070 PMID:27942761
- HAND2 (heart and neural crest derivatives expressed 2): moderate (autosomal dominant, PanelApp Australia) PMID:20819618 PMID:26676105
- HAS2 (hyaluronan synthase 2): limited (autosomal dominant, ClinGen) PMID:10930438 PMID:24558368
- HEY2 (hes related family bHLH transcription factor with YRPW motif 2): limited (autosomal dominant, ClinGen) PMID:16199874 PMID:32368696; limited (semidominant, PanelApp Australia) PMID:32820247
- IRX4 (iroquois homeobox 4): limited (autosomal dominant, ClinGen) PMID:21544582; limited (autosomal dominant, PanelApp Australia) PMID:21544582
- ISL1 (ISL LIM homeobox 1): definitive (autosomal dominant, ClinGen) PMID:14667410 PMID:19571884
- KDM5A (lysine demethylase 5A): limited (autosomal dominant, ClinGen) PMID:23665959 PMID:28991257
- KIF20A (kinesin family member 20A): limited (autosomal recessive, ClinGen) PMID:29357359
- KLF13 (KLF transcription factor 13): moderate (autosomal dominant, ClinGen) PMID:17053787 PMID:28164238
- LEFTY2 (left-right determination factor 2): limited (autosomal dominant, PanelApp Australia) PMID:10053005 PMID:10518210
- MED13L (mediator complex subunit 13L): limited (autosomal dominant, ClinGen) PMID:14638541 PMID:32368696
- MESP1 (mesoderm posterior bHLH transcription factor 1): moderate (autosomal dominant, ClinGen) PMID:10393122 PMID:26694203; moderate (autosomal dominant, PanelApp Australia) PMID:26694203 PMID:27185833
- MYBPC3 (myosin binding protein C3): limited (autosomal dominant, ClinGen) PMID:22194935 PMID:27418595
- MYH11 (myosin heavy chain 11): limited (autosomal dominant, ClinGen) PMID:28512736 PMID:32859249
- MYH7 (myosin heavy chain 7): limited (autosomal dominant, ClinGen) PMID:33309763 PMID:35491958
- MYOM1 (myomesin 1): limited (autosomal recessive, LiferaOmics) PMID:33452765
- NFATC1 (nuclear factor of activated T cells 1): limited (autosomal dominant, ClinGen) PMID:23226213 PMID:25260786
- NKX2-6 (NK2 homeobox 6): limited (autosomal recessive, ClinGen) PMID:15649947 PMID:24421281; strong (autosomal recessive, PanelApp Australia) PMID:15649947 PMID:24421281
- NRP1 (neuropilin 1): limited (autosomal recessive, ClinGen) PMID:12852851 PMID:25713110
- PDGFRA (platelet derived growth factor receptor alpha): limited (autosomal dominant, ClinGen) PMID:20071345 PMID:33084842
- PRKD1 (protein kinase D1): limited (autosomal recessive, ClinGen) PMID:25713110 PMID:31130284; limited (autosomal dominant, ClinGen) PMID:31784580 PMID:34328347; moderate (autosomal recessive, PanelApp Australia) PMID:25713110 PMID:27479907
- RBFOX2 (RNA binding fox-1 homolog 2): strong (autosomal dominant, ClinGen) PMID:21925157 PMID:24151077
- RNF40 (ring finger protein 40): limited (autosomal dominant, ClinGen) PMID:28991257 PMID:31235600
- ROBO1 (roundabout guidance receptor 1): limited (autosomal dominant, ClinGen) PMID:16360689 PMID:18663139; limited (autosomal recessive, ClinGen) PMID:16360689 PMID:18663139
- ROCK2 (Rho associated coiled-coil containing protein kinase 2): limited (autosomal dominant, ClinGen) PMID:12832488 PMID:21282601; moderate (autosomal dominant, PanelApp Australia) PMID:28554332 PMID:30622330
- SMAD1 (SMAD family member 1): limited (autosomal dominant, ClinGen) PMID:32934261 PMID:35281600
- SMAD2 (SMAD family member 2): moderate (autosomal dominant, Ambry Genetics); definitive (autosomal dominant, ClinGen) PMID:12432092 PMID:15528466
- SMAD7 (SMAD family member 7): limited (autosomal dominant, ClinGen) PMID:10906784 PMID:18952608
- SNAI1 (snail family transcriptional repressor 1): limited (autosomal dominant, ClinGen) PMID:28880281 PMID:30448225
- SORBS2 (sorbin and SH3 domain containing 2): limited (autosomal dominant, Ambry Genetics)
- SOX7 (SRY-box transcription factor 7): limited (autosomal dominant, ClinGen) PMID:33846290 PMID:35260939
- SRF (serum response factor): limited (autosomal dominant, ClinGen) PMID:11514558 PMID:15169892
- TBX20 (T-box transcription factor 20): definitive (autosomal dominant, ClinGen) PMID:14550786 PMID:15843414
- TLL1 (tolloid like 1): limited (autosomal dominant, ClinGen) PMID:10331975 PMID:18830233
- USP34 (ubiquitin specific peptidase 34): limited (autosomal dominant, ClinGen) PMID:23665959 PMID:29555671
- USP44 (ubiquitin specific peptidase 44): limited (autosomal dominant, ClinGen) PMID:32368696 PMID:33084842
- VEGFA (vascular endothelial growth factor A): limited (autosomal dominant, ClinGen) PMID:29261186 PMID:30232381
- WDR47 (WD repeat domain 47): limited (autosomal dominant, PanelApp Australia) PMID:35474353 PMID:39609633
- WDR5 (WD repeat domain 5): limited (autosomal dominant, ClinGen) PMID:30377171 PMID:33131162
- WNT11 (Wnt family member 11): limited (autosomal recessive, PanelApp Australia) PMID:34875064
- ZFPM1 (zinc finger protein, FOG family member 1): limited (autosomal dominant, ClinGen) PMID:14614148 PMID:16316643
- ZFPM2 (zinc finger protein, FOG family member 2): limited (autosomal dominant, ClinGen) PMID:10888889 PMID:10892744

Shown not to apply (33):
- CRKL (CRK like proto-oncogene, adaptor protein): no known disease relationship (unknown, ClinGen) PMID:16399080
- MAML2 (mastermind like transcriptional coactivator 2): no known disease relationship (unknown, ClinGen)
- LRP2 (LDL receptor related protein 2): no known disease relationship (autosomal recessive, ClinGen) PMID:26822476
- TCF21 (transcription factor 21): no known disease relationship (unknown, ClinGen) PMID:23112163
- ATE1 (arginyltransferase 1): disputed evidence (autosomal recessive, ClinGen) PMID:12098698 PMID:16222293
- VCL (vinculin): no known disease relationship (unknown, ClinGen)
- DCHS1 (dachsous cadherin-related 1): disputed evidence (autosomal dominant, ClinGen) PMID:21303848 PMID:26258302
- CTNNA3 (catenin alpha 3): disputed evidence (unknown, ClinGen) PMID:15302915
- CSRP1 (cysteine and glycine rich protein 1): disputed evidence (autosomal dominant, ClinGen) PMID:17592114 PMID:29326753
- KCNJ2 (potassium inwardly rectifying channel subfamily J member 2): no known disease relationship (unknown, ClinGen)
- COL1A2 (collagen type I alpha 2 chain): disputed evidence (unknown, ClinGen) PMID:18816857
- RECQL4 (RecQ like helicase 4): no known disease relationship (autosomal dominant, ClinGen) PMID:12915449 PMID:15703196
- PCSK6 (proprotein convertase subtilisin/kexin type 6): no known disease relationship (unknown, ClinGen) PMID:26744331
- RAI2 (retinoic acid induced 2): disputed evidence (autosomal dominant, ClinGen)
- PROX1 (prospero homeobox 1): disputed evidence (autosomal dominant, ClinGen) PMID:19091769 PMID:19471316
- OSR1 (odd-skipped related transcription factor 1): disputed evidence (autosomal dominant, ClinGen) PMID:26744331
- RXRA (retinoid X receptor alpha): no known disease relationship (unknown, ClinGen) PMID:11830573 PMID:21138976
- FMO5 (flavin containing dimethylaniline monoxygenase 5): disputed evidence (autosomal dominant, ClinGen)
- FOXP1 (forkhead box P1): disputed evidence (autosomal dominant, ClinGen) PMID:15342473 PMID:23766104
- FOXL1 (forkhead box L1): disputed evidence (autosomal dominant, ClinGen) PMID:21457232 PMID:28473349
- SCN5A (sodium voltage-gated channel alpha subunit 5): disputed evidence (autosomal dominant, ClinGen) PMID:26076956 PMID:28991257
- ID2 (inhibitor of DNA binding 2): disputed evidence (autosomal dominant, ClinGen) PMID:15472070 PMID:17604724
- NTRK3 (neurotrophic receptor tyrosine kinase 3): disputed evidence (autosomal dominant, ClinGen) PMID:9405689 PMID:14550777
- PLAGL1 (PLAG1 like zinc finger 1): disputed evidence (autosomal dominant, ClinGen) PMID:20167925 PMID:22784302
- DTNA (dystrobrevin alpha): disputed evidence (autosomal dominant, ClinGen) PMID:11238270 PMID:26744331
- LEFTY2 : disputed evidence (autosomal dominant, ClinGen) PMID:11703930
- HDAC1 (histone deacetylase 1): disputed evidence (autosomal dominant, ClinGen)
- UGDH (UDP-glucose 6-dehydrogenase): disputed evidence (autosomal dominant, ClinGen) PMID:11533493 PMID:19506109
- PRKAB2 (protein kinase AMP-activated non-catalytic subunit beta 2): disputed evidence (unknown, ClinGen)
- NFATC2 (nuclear factor of activated T cells 2): disputed evidence (autosomal dominant, ClinGen) PMID:24479926
- GJA5 (gap junction protein alpha 5): disputed evidence (autosomal dominant, ClinGen) PMID:9285645 PMID:12842919
- DAND5 (DAN domain BMP antagonist family member 5): disputed evidence (unknown, ClinGen) PMID:15084459 PMID:22535411
- HEY1 (hes related family bHLH transcription factor with YRPW motif 1): disputed evidence (autosomal dominant, ClinGen) PMID:10415358 PMID:15107403

Identifier: MONDO:0005453
